# abnormal autopod morphology

Organism: Mus musculus (genes given as human orthologs)
Source: Harmonizome dataset MPO Gene-Phenotype Associations
Set type: phenotype
Association: gene-phenotype associations from phenotyping studies of knockout mice
Measurement: association by various assays depending on phenotype

any structural anomaly of the distal elements of the limb of vertebrates including the pedal or prehensile appendages (e.g. hand, foot, paw, phalanges and/or digits) (Mammalian Phenotype Ontology, MP_0000572)

Genes (244):
COL2A1, FGFR1, HOXD13, IFT172, C2CD3, ERRFI1, FBN1, FGF8, SFN, AGRN, CC2D2A, PITX1, HIVEP3, MYO10, HHAT, ZIC2, NABP2, PC, PHGDH, LRP6, SYK, EVX2, MDM2, IFT88, KIFAP3,
IFT25, ADAMTS5, TBX4, NFASC, CHUK, NCOA6, PTK7, MEGF8, RAB23, LRP4, RARA, LBR, PORCN, TBX5, TCF7L1, WDR19, SOX11, CREBBP, HOXD11, TBC1D32, BCLAF1, RPGRIP1L, IFT140, CYP26B1, SP8,
SOX8, B9D1, DNAH11, RAI1, TTC21B, TMEM107, BMPR1B, MKS1, WNT5A, GREM1, IRF6, FBXW4, PLCG2, TMEM231, ACVR1, PAX1, SP6, KL, PAX9, FBN2, CTSK, HOXA11, CDO1, PRG4, RUNX2,
ETV5, NPR3, RPS19, TFAP2B, NIPBL, TP63, BHLHA9, TBX15, DLX5, DPH1, KIF7, CPLANE1, GDF5, TCTN2, DLX6, SMOC1, TULP3, DYNC2H1, APAF1, FKBP10, IGF2, HMGA2, HS6ST1, RIPK4, GDF6,
EGFR, MDGA2, RPL24, COL7A1, CPAP, CBFB, KIF3A, TRAF6, CCN3, GNAQ, CRABP2, ZEB1, KRT5, SKI, IFT122, NOS3, ZBTB16, DRG2, GRIP1, MTMR2, SALL1, MDM4, CHST11, IFT57, ALKBH1,
FRAS1, RDH10, NPR2, ACD, TBX3, TRIB3, ATL1, DOCK7, HS2ST1, GJA1, TP53, PTCH1, SPRY4, ROR2, IHH, ATP7A, EIF3C, CLEC16A, KRT9, CREB3L1, IDUA, ARCN1, PDGFRA, TWIST1, MBD4,
GRHL2, LAMC2, PRDM1, LAMA5, KRT2, IDS, INPP5E, CYP51A1, FH, DNASE1L2, TCF7, DHCR7, DKK1, GLCE, EDAR, SMAD3, ALX4, NUBP1, SFRP2, PTPN6, GLI2, CSF1, LMBR1, RXRA, EFNB1,
DPY19L3, NSDHL, ANKH, FIGN, LRP5, HOXD12, RECQL4, CTNNB1, ARSB, TFAP2A, RPL38, GNA11, BMP4, RSPO2, PLAGL1, WDR35, TBX2, WNT7A, FURIN, RPS20, LGI4, CHSY1, FMN1, SHH, IFT80,
PCSK5, SP3, BMP7, ASPH, GLI3, GPC3, ACAN, COL1A1, RFNG, DNAJC24, PSTPIP2, TCIRG1, IFT54, FLVCR1, SC5D, GAS1, NGFR, RECK, FREM1, ADAMTS20, HOXC8, OTOP3, INTU, FKBP8, EDA,
IGF2R, SALL4, KRT10, RPL27A, CRIM1, DAD1, FSTL1, FUZ, FREM2, EN1, WDPCP, SDCCAG8, HOXA13, TMPO, TCTN1, JAG2, MECOM, NTRK1, FOXC1

Link: http://www.informatics.jax.org/searches/Phat.cgi?id=MP:0000572
